SAMD12-AS1
Homo sapiens, Enrichr library lncHUB lncRNA Co-Expression

Set type: genes whose expression correlates most with the named gene across public RNA-seq samples
Resource: https://amp.pharm.mssm.edu/lnchub/

Genes (100):
- DCAF12 (DDB1 and CUL4 associated factor 12)
- MAL2 (mal, T cell differentiation protein 2)
- STRBP (spermatid perinuclear RNA binding protein)
- ESRP1 (epithelial splicing regulatory protein 1)
- ECT2 (epithelial cell transforming 2)
- PTDSS1 (phosphatidylserine synthase 1)
- ZDHHC23 (zDHHC palmitoyltransferase 23)
- TATDN1 (TatD DNase domain containing 1)
- ME1 (malic enzyme 1)
- ACTR3 (actin related protein 3)
- FZD6 (frizzled class receptor 6)
- MFN1 (mitofusin 1)
- STK3 (serine/threonine kinase 3)
- KDF1 (keratinocyte differentiation factor 1)
- ARHGEF35 (Rho guanine nucleotide exchange factor 35)
- GTF3C3 (general transcription factor IIIC subunit 3)
- MRPL3 (mitochondrial ribosomal protein L3)
- NFE2L2 (NFE2 like bZIP transcription factor 2)
- PRKCI (protein kinase C iota)
- RAB5IF (RAB5 interacting factor)
- SELENOI (selenoprotein I)
- CORO2A (coronin 2A)
- GMPS (guanosine monophosphate synthase)
- ALG3 (ALG3 alpha-1,3- mannosyltransferase)
- ANKEF1 (ankyrin repeat and EF-hand domain containing 1)
- SRXN1 (sulfiredoxin 1)
- CYP4F11 (cytochrome P450 family 4 subfamily F member 11)
- SLC35G1 (solute carrier family 35 member G1)
- ABCC1 (ATP binding cassette subfamily C member 1 (ABCC1 blood group))
- GPX2 (glutathione peroxidase 2)
- TWF1 (twinfilin actin binding protein 1)
- GPD2 (glycerol-3-phosphate dehydrogenase 2)
- ACTL6A (actin like 6A)
- RAB25 (RAB25, member RAS oncogene family)
- ZDHHC13 (zDHHC palmitoyltransferase 13)
- ELF3 (E74 like ETS transcription factor 3)
- IQANK1 (IQ motif and ankyrin repeat containing 1)
- NDUFB5 (NADH:ubiquinone oxidoreductase subunit B5)
- F11R (F11 receptor)
- TFRC (transferrin receptor)
- TMPRSS4 (transmembrane serine protease 4)
- LYPLA1 (lysophospholipase 1)
- TMEM41A (transmembrane protein 41A)
- ARTN (artemin)
- TMEM116 (transmembrane protein 116)
- ARHGEF5 (Rho guanine nucleotide exchange factor 5)
- PDCD10 (programmed cell death 10)
- EBAG9 (estrogen receptor binding site associated antigen 9)
- GCLM (glutamate-cysteine ligase modifier subunit)
- ZBTB7C (zinc finger and BTB domain containing 7C)
- PRELID3B (PRELI domain containing 3B)
- SLC30A6 (solute carrier family 30 member 6)
- MPP7 (MAGUK p55 scaffold protein 7)
- CHMP4C (charged multivesicular body protein 4C)
- ZFAND1 (zinc finger AN1-type containing 1)
- CEP20 (centrosomal protein 20)
- TUFT1 (tuftelin 1)
- TGIF2-RAB5IF (TGIF2-RAB5IF readthrough)
- ADSS2 (adenylosuccinate synthase 2)
- GORASP2 (golgi reassembly stacking protein 2)
- MAP3K13 (mitogen-activated protein kinase kinase kinase 13)
- TAF2 (TATA-box binding protein associated factor 2)
- DLG1 (discs large MAGUK scaffold protein 1)
- TBC1D31 (TBC1 domain family member 31)
- YWHAZ (tyrosine 3-monooxygenase/tryptophan 5-monooxygenase activation protein zeta)
- TBL1XR1 (TBL1X/Y related 1)
- UTP23 (UTP23 small subunit processome component)
- ACAP2 (ArfGAP with coiled-coil, ankyrin repeat and PH domains 2)
- GCLC (glutamate-cysteine ligase catalytic subunit)
- DSG2 (desmoglein 2)
- SAMD12 (sterile alpha motif domain containing 12)
- TMEM68 (transmembrane protein 68)
- ILDR1 (immunoglobulin like domain containing receptor 1)
- OVOL2 (ovo like zinc finger 2)
- PPP1R2 (protein phosphatase 1 regulatory inhibitor subunit 2)
- ABCC5 (ATP binding cassette subfamily C member 5)
- AP1M2 (adaptor related protein complex 1 subunit mu 2)
- MED30 (mediator complex subunit 30)
- ADH7 (alcohol dehydrogenase 7 (class IV), mu or sigma polypeptide)
- KLF5 (KLF transcription factor 5)
- C2orf15 (chromosome 2 open reading frame 15)
- SCNN1A (sodium channel epithelial 1 subunit alpha)
- FBXO34 (F-box protein 34)
- KCNK1 (potassium two pore domain channel subfamily K member 1)
- ZNF639 (zinc finger protein 639)
- MAPK13 (mitogen-activated protein kinase 13)
- LSG1 (large 60S subunit nuclear export GTPase 1)
- PGD (phosphogluconate dehydrogenase)
- CD9 (CD9 molecule)
- TMEM185B (transmembrane protein 185B)
- USP39 (ubiquitin specific peptidase 39)
- CDS1 (CDP-diacylglycerol synthase 1)
- ADAM17 (ADAM metallopeptidase domain 17)
- PNO1 (partner of NOB1 homolog)
- SPINT1 (serine peptidase inhibitor, Kunitz type 1)
- DCUN1D1 (defective in cullin neddylation 1 domain containing 1)
- ZDHHC3 (zDHHC palmitoyltransferase 3)
- CHRAC1 (chromatin accessibility complex subunit 1)
- ZFP64 (ZFP64 zinc finger protein)
- SACK1H (scaffolding CK1 anchoring protein H)
